Organism: Danio rerio
Source: Gene Ontology annotations
Aspect: biological process
Evidence codes: IBA biological aspect of ancestor

Genes annotated directly (1):
- slc5a6a (solute carrier family 5 member 6a): involved in, IBA

GO term: biotin transport
The directed movement of biotin into, out of or within a cell, or between cells, by means of some agent such as a transporter or pore. Biotin is cis-tetrahydro-2-oxothieno(3,4-d)imidazoline-4-valeric acid; the (+) enantiomer is very widely distributed in cells and serves as a carrier in a number of enzymatic beta-carboxylation reactions.
Identifier: GO:0015878
Synonyms: vitamin B7 transport; vitamin H transport
Parent terms: is a monocarboxylic acid transport; is a vitamin transport; is a nitrogen compound transport; is a sulfur compound transport
